Organism: Arabidopsis thaliana
Source: Gene Ontology annotations
Aspect: cellular component
Evidence codes: IBA biological aspect of ancestor

Genes annotated directly (1):
- NF-YB11 (nuclear factor Y, subunit B11): part of, IBA

GO term: CHRAC
An ISWI complex that contains an ATPase subunit of the ISWI family (SNF2H in mammals, Isw2 in S. cerevisiae), an ACF1 homolog, and additional small histone fold subunits (generally two of these, but Xenopus has only one and some additional non-conserved subunits). CHRAC plays roles in the regulation of RNA polymerase II transcription and in DNA replication and repair.
Identifier: GO:0008623
Synonyms: chromatin accessibility complex
Parent terms: is a ISWI-type complex
